Organism: Schizosaccharomyces pombe
Source: PomBase single-locus phenotype annotations

Genes whose perturbation gives this phenotype (1):
- tip1 (CLIP170 family protein Tip1): tip1delta (deletion, microscopy) PMID:15184402

Phenotype: abnormal protein localization to interphase microtubule bundle
A cell phenotype observed during mitotic interphase in which the localization of a protein to interphase microtubule bundles is abnormal.
Identifier: FYPO:0007998
Parent terms: is a abnormal protein localization to microtubule cytoskeleton during vegetative growth
